Set: fancl
Organism: Homo sapiens
Source: Harmonizome dataset GeneRIF Biological Term Annotations
Set type: biological term
Association: gene-biological term associations from literature-supported statements describing functions of genes
Measurement: association by literature curation
Fanconi anemia, complementation group L. The Fanconi anemia complementation group (FANC) currently includes FANCA, FANCB, FANCC, FANCD1 (also called BRCA2), FANCD2, FANCE, FANCF, FANCG, FANCI, FANCJ (also called BRIP1), FANCL, FANCM and FANCN (also called PALB2). The previously defined group FANCH is the same as FANCA. Fanconi anemia is a genetically heterogeneous recessive disorder characterized by cytogenetic instability, hypersensitivity to DNA crosslinking agents, increased chromosomal breakage, and defective DNA repair. The members of the Fanconi anemia complementation group do not share sequence similarity; they are related by their assembly into a common nuclear protein complex. This gene encodes the protein for complementation group L. Alternative splicing results in two transcript variants encoding different isoforms. [provided by RefSeq, Jul 2008] (NCBI Entrez Gene Database, 55120)

Genes (6):
- CTNNB1 (catenin beta 1)
- FANCC (FA complementation group C)
- FANCD2 (FA complementation group D2)
- FANCI (FA complementation group I)
- FANCL (FA complementation group L)
- UBE2T (ubiquitin conjugating enzyme E2 T)
